Phenotype: small molecule transport: decreased ((R)-carnitine)
Species: Saccharomyces cerevisiae S288C
Database: Saccharomyces Genome Database phenotype annotations
Parent terms: is a small molecule transport: decreased

Genes whose perturbation gives this phenotype (1):
- HNM1 (Hnm1p): null, classical genetics PMID:23755272
